# GO0000988 protein binding transcription factor activity

Organism: Mus musculus
Source: miEAA, miRWalk GO mature

microRNAs (7):
mmu-miR-30e-5p, mmu-miR-149-5p, mmu-miR-26a-5p, mmu-miR-340-5p, mmu-miR-451a, mmu-miR-122-5p, mmu-miR-124-3p
